GOCC_GERM_PLASM
Homo sapiens, MSigDB 2026.2.Hs, GO cellular component

germ plasm

Exact source: GO:0060293

Members (28):
CARHSP1, SNRPGP15, MOV10, ANKRD34A, DDX4, ANKRD34C, DDX3Y, PIWIL4, TDRD5, PIWIL3, TDRD7, DDX3X, TDRD1, PIWIL2, TDRKH, EXD1, ASZ1, MOV10L1, HENMT1, GTSF1, TDRD9, MAEL, SNRPG, HELZ, HELZ2,
PIWIL1, ANKRD34B, TDRD6
